S-Adenosylhomocysteine
Homo sapiens, Harmonizome dataset CTD Gene-Chemical Interactions

Link: http://ctdbase.org/detail.go?type=chem&acc=D012435
Set type: chemical
Association: gene-chemical associations by manual literature curation
Measurement: association by literature curation

Genes (11):
APP, PSEN1, DNMT1, MMP2, BACE1, COMT, TIMP2, SP1, NFKBIA, SLC19A1, OGG1
